Set: increased secondary ovarian follicle number
Species: Mus musculus (genes given as human orthologs)
Database: Harmonizome dataset MPO Gene-Phenotype Associations
Description: greater than normal numbers of the ovarian follicle in which the primary oocyte attains its full size and is surrounded by an extracellular glycoprotein layer (zona pellucida) that separates it from a peripheral layer of follicular cells permeated by one or more fluid-filled antra; the primary oocyte occupies the cumulus oophorus while the theca of the follicle develops into internal and external layers (Mammalian Phenotype Ontology, MP_0011128)
Link: http://www.informatics.jax.org/searches/Phat.cgi?id=MP:0011128
Set type: phenotype
Association: gene-phenotype associations from phenotyping studies of knockout mice
Measurement: association by various assays depending on phenotype

Genes (3):
GNRHR PABPC1L TIPARP
